Organism: Bos taurus
Source: Gene Ontology annotations
Aspect: biological process
Evidence codes: IEA electronic annotation

Genes annotated directly: involved in, IEA (4):
- CMPK1 (cytidine/uridine monophosphate kinase 1)
- CTPS1 (CTP synthase 1)
- CTPS2 (CTP synthase 2)
- UMPS (uridine monophosphate synthetase)

Further genes annotated to more specific terms (28):
- A0ABI0NL44
- A0ABI0P0L4
- AK9 (adenylate kinase 9)
- CAD (carbamoyl-phosphate synthetase 2, aspartate transcarbamylase, and dihydroorotase)
- CDA (cytidine deaminase)
- CDADC1 (cytidine and dCMP deaminase domain containing 1)
- CMPK2 (cytidine/uridine monophosphate kinase 2)
- DCK (deoxycytidine kinase)
- DHODH (dihydroorotate dehydrogenase (quinone))
- DTYMK (deoxythymidylate kinase)
- DUT (deoxyuridine triphosphatase)
- NME1 (non-metastatic cells 1, protein (NM23A) expressed in)
- NME2 (NME/NM23 nucleoside diphosphate kinase 2)
- NME3 (NME/NM23 nucleoside diphosphate kinase 3)
- NME4 (NME/NM23 nucleoside diphosphate kinase 4)
- NME5 (NME/NM23 family member 5)
- NME6 (NME/NM23 nucleoside diphosphate kinase 6)
- NME7 (NME/NM23 family member 7)
- NME9 (NME/NM23 family member 9)
- RRM1 (ribonucleotide reductase catalytic subunit M1)
- SHMT1 (serine hydroxymethyltransferase 1)
- TK1 (thymidine kinase 1)
- TYMS (thymidylate synthetase)
- UCK1 (uridine-cytidine kinase 1)
- UCK2 (uridine-cytidine kinase 2)
- UCKL1 (uridine-cytidine kinase 1 like 1)
- UPP1 (uridine phosphorylase 1)
- UPP2 (uridine phosphorylase 2)

GO term: pyrimidine nucleotide biosynthetic process
The chemical reactions and pathways resulting in the formation of a pyrimidine nucleotide, a compound consisting of nucleoside (a pyrimidine base linked to a deoxyribose or ribose sugar) esterified with a phosphate group at either the 3' or 5'-hydroxyl group of the sugar.
Identifier: GO:0006221
Synonyms: pyrimidine nucleotide anabolism; pyrimidine nucleotide biosynthesis; pyrimidine nucleotide formation; pyrimidine nucleotide synthesis
Parent terms: is a pyrimidine nucleotide metabolic process; is a nucleotide biosynthetic process; is a pyrimidine-containing compound biosynthetic process
Child terms with annotated genes: pyrimidine ribonucleotide biosynthetic process (22); pyrimidine deoxyribonucleotide biosynthetic process (10); pyrimidine nucleotide salvage (8)
